Cancer stem cell, Colon, Colon Cancer
Mus musculus, CellMarker 2.0

Papers: Is CD133 a marker of metastatic colon cancer stem cells?. The Journal of clinical investigation 2008 (PMID 18497883) | [Investigation of doublecortin and calcium/calmodulin-dependent protein kinase-like-1-expressing cells in the mouse colon with acute and chronic mucosal injury]. Sichuan da xue xue bao. Yi xue ban = Journal of Sichuan University. Medical 2013 (PMID 23387204) | Commensal-infected macrophages induce dedifferentiation and reprogramming of epithelial cells during colorectal carcinogenesis. Oncotarget 2017 (PMID 29254234)
Tissue: Colon
Condition: Colon Cancer

Marker genes (4):
- Cd44 (CD44 antigen): experiment (PMID 29254234)
- DCAMKL-1: experiment (PMID 23387204)
- Dclk1 (doublecortin-like kinase 1): experiment (PMID 29254234)
- Prom1 (prominin 1): reported as CD133; experiment (PMID 18497883)
